Set: HP_RIDGED_FINGERNAIL
Species: Homo sapiens
Database: MSigDB 2026.2.Hs, Human Phenotype Ontology
Description: Ridged fingernail. Longitudinal, linear prominences in the fingernail plate. [https://orcid.org/0000-0002-0736-9199, PMID:19125433]
Exact source: HP:0008402

Members (8):
DVL1 DVL3 EFNB1 FZD2 MSX1 SLC39A4 TINF2 WNT5A
